# RUNX1 (RUNX family transcription factor 1)

Organism: Homo sapiens
Source: ChEA3 tissue library, upper GI
Content: genes co-expressed with the factor in samples of this tissue

Co-expressed genes (300):
BORCS8-MEF2B, CTB-47B11.1, OR10A5, RPL30P5, CYCSP52, HMGB1P9, RP11-3B12.4, VPS26BP1, TAF7L, SP5, PARP9, RPL39P28, TAF13, CORIN, ZNF878, KCTD8, LRRC73, RPL21P4, TRIM68, NACAP8, RP11-347J14.4, TST, KIAA1755, BCL2L2, ANAPC1P1,
RPL5P28, CYP2J2, F2RL1, SFRP2, POM121L1P, OVCH2, GART, SH3KBP1, POM121, PPP3R1, RBL2, AC008155.1, RBM46, PTPN9, ZIC1, AKT1, ZC3H7A, NUP98, PLEC, SLC17A5, TAF5L, SWAP70, KCNE5, AVEN, ACTBP8,
RP11-1042B17.1, LAMP1, AMTN, RAP1B, PDP1, BAK1, LAMB3, SPATA2L, DIAPH1, GPIHBP1, SRCAP, EGFL6, ENO1, AC005363.9, NOL6, GANAB, ENTPD6, CAPRIN1, KRT17, EIF4G1, CPT1A, TNFRSF12A, SLC3A2, DOCK5, KRT17P1,
DARS2, MTMR2, ATF7IP2, TBC1D12, PPAN-P2RY11, MYH9, CTTN, ATF6B, SLC20A1, NPTN, MATN3, TFR2, MYBBP1A, ITGB4, LARP4, AEN, LPCAT1, RAPGEF1, ASNSP1, TEX13C, SLC7A3, ITGA6, LMNA, DLST, PRAG1,
AGRN, HSP90B1, NPLOC4, APH1A, NTRK3, HOXD13, SDC4, LIMK2, ABCA2, TFRC, CH507-9B2.1, GPR39, STAT6, CCER2, KRT8P12, KRT17P2, MOCOS, HNRNPA1P46, CBARP, RP11-288H12.3, AC002985.3, DTX3L, ALDOA, NUDT16L2P, LAMP2,
EIF4A1, FERMT1, HK2, PRSS23, AC005682.6, JAG1, CYB561D1, SLC19A1, GRB10, RUSF1, SF3B3, EIF3B, TAF6, PDIA3, PRRT3, FLNB, TRIP12, ITPRID2, DDX21, MYO1E, G3BP1, SNHG33, ACTBP9, PRNP, LGALS3BP,
VDR, EPRS1, CAPN2, NECAB2, SH2D2A, NOLC1, PMPCA, TPM3, HELZ2, CH507-42P11.8, IRX4, HDLBP, PLAU, SEC61A1, TRIB1, PPRC1, GAPDH, AC112229.1, PPP1R15B, EIF4G2, IRAK1, ATP2A2, PRPS1P2, ZNF252P, RP4-734P14.4,
SEC16A, CD44, TAGLN2, ZNF768, UCN2, AC024937.6, ITGA3, KRT8P18, KCNN4, MTOR, CTSZ, B3GALNT1P1, PARP10, SLC2A6, TNS4, FOXRED2, ZC3HAV1, CABIN1, ITPR3, ABTB2, MAT2A, TSSK6, GAPDHP21, YWHAG, SMG5,
SENP3, MCL1, ACTR2, CALR, TPM4, POTEF, SPR, RP11-307N16.6, RP11-32B5.1, KLK14, YWHAZP5, RP11-500M8.7, SLC39A14, YWHAEP5, PLEKHA7, ABHD15, MOGS, ADGRG1, GSTZ1, STAT1, PTK2B, WWP2, LETM1, U2AF2, NOP2,
CTD-2033A16.2, FIBCD1, CGB5, VAV2, TARS1, GJA3, LAMA3, PTBP1, UGGT1, PKM, PRRG1, ACTB, SNRPFP1, ARHGAP45, F3, MMP14, ATP1A1, HSF1, ARFGEF2, TM9SF4, NGEF, ADAM9, TRRAP, ZNF684, DDX3Y,
COL17A1, NUP210, TOR4A, RP11-343C2.11, LMNB1, MROH6, YBX1, HSPA8, MTSS2, TMEM63B, ULBP3, NSUN2, ANXA2P1, HK2P1, PUS7, GNG10, KAT2A, SLC7A5, APP, FASN, AC011290.5, ZNF572, CLUH, PGAM5, MACO1,
POLR2A, TDRD7, NUP188, COL7A1, GAPDHP65, LRRC59, IL7R, LRPPRC, KLK4, SPHK1, SEC23B, PSME4, ATP5MF-PTCD1, CGB8, KIF3B, SLC1A5, INTS1, BNC1, NUTM2G, MICALL1, FLII, ACTBP2, GARS1, KRT8P8, BCAM
